Organism: Homo sapiens
Source: Enrichr library Orphanet Augmented 2021
Set type: genes associated with a disease
Resource: http://www.orphadata.org/

Genes (101):
ABCB10, ABCC4, ACLY, AFG3L2, AIFM1, ALYREF, ASF1B, AURKA, BLTP2, BPNT1, BUB1, C1QBP, CALML4, CCNB2, CCT5, CDC20, CDC25A, CDC6, CDCA2, CDK1, CENPN, CEP55, CERS2, CHUK, CNOT11,
COQ2, CPT2, DARS2, DCLRE1A, ECT2, EIF2AK1, EIF4G1, ETFA, EXO1, FAM120A, FOXA1, FRRS1, FZD5, GCLC, GCLM, GDF15, GLE1, GSR, GTF2E2, HASPIN, HDGF, HMMR, HSPA9, HSPD1, IARS2,
IDH1, IRAK1, JPT2, KIF24, LRRC59, MCM2, MCU, MELK, MGAT4B, MLEC, MTFR1, MTFR2, MYBL2, NAT1, NCAPH, NDC1, OIP5, ORC1, PBK, PDIA4, PDSS1, PGAM5, PGD, PLS1, POC1A,
PRDX1, RAD23B, RCC1, RNPEP, RRM2, SEC23B, SLC25A10, SLC25A13, SLC25A15, SLC27A2, SLC30A5, SLC31A1, SMARCD2, SORD, SORD2P, SPR, SRXN1, STIL, TEX19, TMPO, TRIP13, TTK, TTLL12, TXNRD1, UGDH,
ZWINT

Set: Hemolytic anemia due to glutathione reductase deficiency ORPHA:90030
